PAC1 receptor pathway
Homo sapiens, Enrichr library BioPlanet 2019

Set type: genes taking part in a curated pathway
Resource: https://tripod.nih.gov/bioplanet/

Genes (40):
- PLCG1 (phospholipase C gamma 1)
- PRKACG (protein kinase cAMP-activated catalytic subunit gamma)
- PRKCQ (protein kinase C theta)
- ADCY3 (adenylate cyclase 3)
- ADCYAP1R1 (ADCYAP receptor type I)
- PRKACB (protein kinase cAMP-activated catalytic subunit beta)
- ADCY6 (adenylate cyclase 6)
- ADCY4 (adenylate cyclase 4)
- ADCY10 (adenylate cyclase 10)
- ADCY7 (adenylate cyclase 7)
- PRKCI (protein kinase C iota)
- ADCYAP1 (adenylate cyclase activating polypeptide 1)
- PLCB3 (phospholipase C beta 3)
- PLCB4 (phospholipase C beta 4)
- PLCH1 (phospholipase C eta 1)
- ADCY1 (adenylate cyclase 1)
- ADCY9 (adenylate cyclase 9)
- GNAQ (G protein subunit alpha q)
- PRKACA (protein kinase cAMP-activated catalytic subunit alpha)
- PLCD3 (phospholipase C delta 3)
- PLCE1 (phospholipase C epsilon 1)
- PRKCZ (protein kinase C zeta)
- PRKCB (protein kinase C beta)
- PLCL1 (phospholipase C like 1 (inactive))
- PLCD1 (phospholipase C delta 1)
- ADCY5 (adenylate cyclase 5)
- PLCL2 (phospholipase C like 2)
- PLCZ1 (phospholipase C zeta 1)
- PRKCG (protein kinase C gamma)
- PLCD4 (phospholipase C delta 4)
- PLCB1 (phospholipase C beta 1)
- PRKCD (protein kinase C delta)
- PRKCE (protein kinase C epsilon)
- PRKCA (protein kinase C alpha)
- ADCY2 (adenylate cyclase 2)
- PLCB2 (phospholipase C beta 2)
- PLCG2 (phospholipase C gamma 2)
- PLCH2 (phospholipase C eta 2)
- ADCY8 (adenylate cyclase 8)
- PRKCH (protein kinase C eta)
